# nerve/schwann cell, large intestine

Organism: Homo sapiens
Source: Human Reference Atlas ASCT+B tables
Organ: large intestine
References: PMID:2618659; https://doi.org/10.1111/j.1440-1827.1989.tb02421.x; PMID:12969318; https://doi.org/10.1034/j.1600-065x.2003.00072.x

Gene markers (3):
- NCAM1 (neural cell adhesion molecule 1)
- S100
- UCHL1 (ubiquitin C-terminal hydrolase L1)

Protein markers (3):
CD274/PDL1, NCAM1, UCHL1

Located in: lamina propria
